Relations of Homo sapiens B3GLCT in MSigDB transcription factor motif sets, through Pathway Commons

B3GLCT has its expression controlled by FOXJ2; FOXM1; MEF2A; POU3F1; SOX5; ZHX2.